type I interferon biosynthetic process
Homo sapiens, miEAA, miRPathDB GO Biological process mature

microRNAs (2):
- hsa-miR-758-3p
- hsa-miR-146a-5p
